GO term: AUC codon-amino acid adaptor activity
Species: Nakaseomyces glabratus CBS 138
Database: Gene Ontology annotations
Description: A triplet codon-amino acid adaptor activity that recognizes an AUC codon.
Identifier: GO:0033434
Synonyms: ATC codon-amino acid adaptor activity
Parent terms: is a triplet codon-amino acid adaptor activity
Aspect: molecular function
Evidence codes: ISM sequence model; ISO sequence orthology

Genes annotated directly (1):
- tI(GAU)1mt: enables, ISM PMID:9023104; ISO PMID:12527359
